# positive regulation of phospholipase C/protein kinase C signal transduction

Organism: Rattus norvegicus
Source: Gene Ontology annotations
Aspect: biological process
Evidence codes: IDA direct assay; IEA electronic annotation; IMP mutant phenotype; ISO sequence orthology

Any process that activates or increases the frequency, rate or extent of phospholipase C/protein kinase C signal transduction.

Genes annotated directly (7):
- Ccl21 (C-C motif chemokine ligand 21): involved in, ISO
- Ccl19 (C-C motif chemokine ligand 19): involved in, ISO
- Abl1 (ABL proto-oncogene 1, non-receptor tyrosine kinase): involved in, IEA; ISO
- Ccr7 (C-C motif chemokine receptor 7): involved in, IEA; ISO
- Ptger1 (prostaglandin E receptor 1): involved in, IDA PMID:11595507
- Adra1a (adrenoceptor alpha 1A): involved in, IMP PMID:18467629
- Arhgap6 (Rho GTPase activating protein 6): involved in, ISO

Identifier: GO:0141214
Synonyms: positive regulation of PLC/PKC signal transduction
Parent terms: is a positive regulation of intracellular signal transduction
Regulates: positively regulates phospholipase C/protein kinase C signal transduction
